# muscle cell of A1-7 dorsal oblique muscle 4

Organism: Drosophila melanogaster
Source: FlyBase phenotype annotations (phenotypic class, or the anatomical structure affected)

Any muscle cell (FBbt:00005074) that is part of some A1-7 dorsal oblique muscle 4 (FBbt:00058440).

Genes whose perturbation gives this phenotype (3):
- Poxm (Pox meso): Poxm<R361> PMID:17942482
- kn (knot): kn<col-1> PMID:22200594
- nau (nautilus): nau<PS6> PMID:11237466; nau<188> PMID:11237466; nau<188> PMID:22200594; 1 more

Further genes annotated to more specific terms (2):
insc, rho

Identifier: FBbt:00000612
Synonyms: A1-7 deo1 cell; A1-7 DO4 cell; muscle cell of A1-7 dorsal external oblique 1
Parent terms: is a A1-7 dorsal oblique muscle cell; is a muscle cell of dorsal oblique muscle 4; part of A1-7 dorsal oblique muscle 4
Child terms with annotated genes: muscle cell of abdominal 1 dorsal oblique muscle 4 (1); muscle cell of abdominal 2 dorsal oblique muscle 4 (2); muscle cell of abdominal 3 dorsal oblique muscle 4 (2); muscle cell of abdominal 4 dorsal oblique muscle 4 (2); muscle cell of abdominal 5 dorsal oblique muscle 4 (2); muscle cell of abdominal 6 dorsal oblique muscle 4 (2); muscle cell of abdominal 7 dorsal oblique muscle 4 (2)
